# transaminase activity

Organism: Candida albicans SC5314
Source: Gene Ontology annotations
Aspect: molecular function
Evidence codes: IBA biological aspect of ancestor; IEA electronic annotation

Catalysis of the transfer of an amino group to an acceptor, usually a 2-oxo acid.

Genes annotated directly (1):
- CAALFM_CR08000CA (uncharacterized protein): enables, IBA

Genes annotated directly: enables, IEA (9):
AAT1, AAT21, AAT22, ALT1, ARG8, BIO3, BIO32, CAR2, UGA11

Further genes annotated to more specific terms (11):
- ABZ1 (4-amino-4-deoxychorismate synthase)
- ARO8 (bifunctional 2-aminoadipate transaminase/aromatic-amino-acid:2-oxoglutarate transaminase)
- ARO9 (aromatic-amino-acid:2-oxoglutarate transaminase)
- BAT21 (branched-chain-amino-acid transaminase)
- BAT22 (Bat22p)
- BNA31
- BNA32
- CAALFM_C600210WA (2-aminoadipate transaminase)
- GFA1 (glutamine--fructose-6-phosphate transaminase (isomerizing))
- SER1 (O-phospho-L-serine:2-oxoglutarate transaminase)
- UGA1 (4-aminobutyrate transaminase)

Identifier: GO:0008483
Synonyms: aminotransferase activity
Parent terms: is a transferase activity, transferring nitrogenous groups
Child terms with annotated genes: N2-acetyl-L-ornithine:2-oxoglutarate 5-transaminase activity (1); S-adenosyl-L-methionine:8-amino-7-oxononanoate transaminase activity (1); L-ornithine transaminase activity (1); O-phospho-L-serine:2-oxoglutarate transaminase activity (1); L-kynurenine:2-oxoglutarate transaminase activity (2); 4-aminobutyrate:2-oxoglutarate transaminase activity (1); aminodeoxychorismate synthase activity (1); L-2-aminoadipate:2-oxoglutarate transaminase activity (3); amino acid transaminase activity (8)
